Set: asthenozoospermia
Species: Homo sapiens
Database: Harmonizome dataset GeneRIF Biological Term Annotations
Description: loss or reduction of the mobility of the spermatozoa, frequently associated with infertility (Mammalian Phenotype Ontology, MP_0002675)
Set type: biological term
Association: gene-biological term associations from literature-supported statements describing functions of genes
Measurement: association by literature curation

Genes (17):
- PARK7 (Parkinsonism associated deglycase)
- SLC26A8 (solute carrier family 26 member 8)
- NOS3 (nitric oxide synthase 3)
- DNAI1 (dynein axonemal intermediate chain 1)
- DNAH1 (dynein axonemal heavy chain 1)
- RNASET2 (ribonuclease T2)
- DNAH5 (dynein axonemal heavy chain 5)
- PRM1 (protamine 1)
- CATSPER1 (cation channel sperm associated 1)
- VDAC2 (voltage dependent anion channel 2)
- GSTT1 (glutathione S-transferase theta 1)
- SEPTIN4 (septin 4)
- TEKT4 (tektin 4)
- PRM2 (protamine 2)
- CCR5 (C-C motif chemokine receptor 5)
- SEMG1 (semenogelin 1)
- CFTR (CF transmembrane conductance regulator)
